negative regulation of locomotion involved in locomotory behavior
Caenorhabditis elegans, Gene Ontology annotations

Any process that decreases the frequency, rate, or extent of the self-propelled movement of a cell or organism from one location to another in a behavioral context; the aspect of locomotory behavior having to do with movement.

Identifier: GO:0090327
Parent terms: is a negative regulation of locomotion; is a negative regulation of behavior; is a regulation of locomotion involved in locomotory behavior
Regulates: negatively regulates locomotion involved in locomotory behavior
Aspect: biological process
Evidence codes: IMP mutant phenotype

Genes annotated directly (6):
- cat-2 (Biopterin-dependent aromatic amino acid hydroxylase family profile domain-containing protein;Tyrosine 3-monooxygenase): involved in, IMP PMID:20410438
- dat-1 (Sodium-dependent dopamine transporter): involved in, IMP PMID:20410438
- dop-2 (Dopamine receptor 2): involved in, IMP PMID:20410438
- nsun-1 (26S rRNA (cytosine-C(5))-methyltransferase nsun-1): involved in, IMP PMID:33289480
- nsun-5 (26S rRNA (cytosine-C(5))-methyltransferase nsun-5): involved in, IMP PMID:33289480
- rig-6 (Contactin rig-6): involved in, IMP PMID:23123963
